Organism: Homo sapiens
Source: Gene Ontology annotations
Aspect: cellular component
Evidence codes: IPI physical interaction

Genes annotated directly (1):
- TERT (telomerase reverse transcriptase): part of, IPI with RNAcentral:URS000075C8FA_9606 PMID:19701182

Further genes annotated to more specific terms (3):
- ZNFX1 (zinc finger NFX1-type containing 1)
- TENT2 (terminal nucleotidyltransferase 2)
- RMRP (RNA component of mitochondrial RNA processing endoribonuclease)

GO term: RNA-directed RNA polymerase complex
A protein complex that possesses RNA-directed RNA polymerase activity.
Identifier: GO:0031379
Parent terms: is a RNA polymerase complex
Child terms with annotated genes: nuclear RNA-directed RNA polymerase complex (2); TERT-RMRP complex (2)
